Organism: Rattus norvegicus
Source: Alliance of Genome Resources disease annotations
Evidence codes: IEA electronic annotation

Associated genes (1):
- Kif22 (kinesin family member 22): implicated via orthology, IEA based on KIF22 (Hsa)

Disease: spondyloepimetaphyseal dysplasia with joint laxity type 2
A spondyloepimetaphyseal dysplasia with joint laxity characterized by short stature, distinctive midface retrusion, progressive knee malalignment, generalized ligamentous laxity, multiple joint dislocations, and mild spinal deformity that has material basis in heterozygous mutation in KIF22 on chromosome 16p11.2.
Identifier: DOID:0112199
Synonyms: KIF22-related condition; SEMDJL2; SEMD-MD; spondyloepimetaphyseal dysplasia with joint laxicity, Hall type; spondyloepimetaphyseal dysplasia with joint laxity, Hall type; spondyloepimetaphyseal dysplasia with joint laxity, leptodactylic type
Parent terms: is a autosomal dominant disease; is a spondyloepimetaphyseal dysplasia with joint laxity
